RIMEXOLONE
Homo sapiens, Probes & Drugs

Targets (6):
- NR1I2 (nuclear receptor subfamily 1 group I member 2): biochemical pActivity 5.6; cellular pActivity 5.8
- PGR (progesterone receptor): biochemical pActivity 8.49
- NR3C1 (nuclear receptor subfamily 3 group C member 1): agonist; biochemical pActivity 8.0; drug target
- AMPC: biochemical pActivity 5.55
- CNR1 (cannabinoid receptor 1): biochemical pActivity 5.16
- ESRRA (estrogen related receptor alpha): modulator
